# FZD8

Organism: Homo sapiens
Source: miEAA, miRTarBase mature

microRNAs (13):
- hsa-miR-188-5p
- hsa-miR-548t-5p
- hsa-miR-548az-5p
- hsa-miR-335-5p
- hsa-miR-204-5p
- hsa-miR-211-5p
- hsa-miR-5588-3p
- hsa-miR-374b-5p
- hsa-miR-375-3p
- hsa-miR-6866-3p
- hsa-let-7c-5p
- hsa-miR-6507-3p
- hsa-miR-4433a-5p
